Disease: autosomal recessive congenital ichthyosis 4A
Species: Caenorhabditis elegans
Database: Alliance of Genome Resources disease annotations
Description: An autosomal recessive congenital ichthyosis characterized by generalized ichthyosis and ectropion that has material basis in homozygous or compound heterozygous mutation in the ABCA12 gene on chromosome 2q35.
Identifier: DOID:0060712
Synonyms: ARCI4A; Ichthyosis congenita 2B; ichthyosis congenita IIB; ICR2B; lamellar ichthyosis 2; lamellar ichthyosis, type 2
Parent terms: is a autosomal recessive congenital ichthyosis
Evidence codes: IEA electronic annotation

Associated genes (1):
- abt-2 (ABC transporter domain-containing protein): implicated via orthology, IEA based on ABCA12 (Hsa)
